Organism: Homo sapiens
Source: GTRD 20.06 (part 6 of 7)
Method: at least one ChIP-seq meta-cluster of the factor in the promoter, -1000 to +100 bp from the transcription start site

Bound genes, continued:
APP, EIF2AK2, ZNF527, ABHD14B, IGDCC4, TRUB1, ENSG00000260302, MAP3K21, MIR326, METTL2A, TBL3, ZNF441, RPS3A, CYP2J2, CACNG7, DARS1, AGO3, WDR55, AP003119.1, ENSG00000205018, NSUN4, ENSG00000279466, ZSWIM9, SDF4, PRSS21,
RP9, ENSG00000253390, ENSG00000278966, GFOD3P, SMAD9, TRAP1, SEC61A2, DGAT1, SACK1H, ORC2, SCRT1, LOC100130357, TUBB2B, COMMD2, TNS2, NCOA6, AC144831.1, TRIO, AGPAT4, ENSG00000259786, ERMARD, SEC11A, RETSAT, ZNF407-AS1, RPAP1,
CASTOR1, ZKSCAN8, H2BC26, TSPAN31, MPC1, SRARP, UBTD2, ARFGAP1, TMPPE, RACK1, ENSG00000272081, AGGF1, ALKBH8, HMOX2, RFKP6, RPL32P3, SUPT3H, KCNK5, EID2B, MRPS27, ADGRB1, NFATC2, CLK4, DNAAF5, AGGF1P7,
CHSY3, ENSG00000283224, PNRC1-DT, CAVIN3, ZFYVE28, RPL23AP8, KLHL28, MOB1A, B4GAT1, PPARD, SPECC1L-ADORA2A, PRMT1, ANPEP, TUBA1A, HROB, S100P, PCSK9, MIPEPP3, PDSS1, ENSG00000233021, JSRP1, SMO, DGUOK, AC123912.1, VAV2,
ATAD3A, PPP1R14A, NSMCE1-DT, CA2, SREBF2, LOC105370802, SNORD66, AL121917.2, NR2C2, ZSCAN5A-AS1, AL137009.1, ENSG00000178636, METAP1, TXNDC5, NBEAL1, MILR1, GNAT2, FHIP1B, ENSG00000282836, ARHGAP21, DMTF1-AS1, AARD, PLEKHA2, C18orf54, SMIM7,
ACSM3, MRPS15, CELA3B, OSBPL9, SPATA2L, LAMTOR3, SMPD1, EPAS1, ZKSCAN2-DT, USP12, SP2, AC126696.1, SERPINF1, OPA3, MYO1H, DBP, AC005625.1, CHIC1, USH1C, NFIX, C22orf39, ENSG00000244036, LINC02210-CRHR1, ENSG00000228801, ZBTB8B,
SOWAHB, PSAT1, ENSG00000267360, CHAC1, NAALADL1, TULP3, ENSG00000271138, ENSG00000258728, CEP295, DDAH2, CYP4A27P, IER2, ENSG00000240063, LNCMB1, ENSG00000238279, MIR4499, MIR4673, ARRB2, ENSG00000227195, SKOR1, ENSG00000226043, MNMIP1, HCN2, CENPN, CNIH4,
NUDT16, SNORA62, RTL6, SPAG7, C1GALT1, DDX19A, SPEF2, C18orf32, LOC124904072, PTPRN2, KLK15, TTLL7, ENSG00000225264, PHF7, AC104564.2, MOB3B, WDR33, ATP6V1B1, SHTN1, AC016700.3, SCN3B, TSPAN1, TMED4, CEBPG, PPP1R3F,
GTPBP1, GALNT10, AFG2A, ENSG00000234062, HAS1, ZNF93, SH3BP5, CENPB, ENSG00000269741, NPTX2, SF3A2, TIMM23B, ING3, RHBDD3, ARHGAP44, ZNF416, GLUD1, ENSG00000244265, HECA, PRORSD1P, UBC, CDC42EP4, PRKAA2, R3HDM4, PKNOX1,
CLCN5, PTMA, FLT1, BX284668.6, BAZ2B-AS1, MAD2L1, AL031665.2, ZFAS1, SDCBP2-AS1, GCN1, P2RX4, ITFG1, CDC14A, RNH1, ENSG00000253913, LCORL, GNG12, ENSG00000261235, TIGD5, ZNF850, GARRE1, ADRM1, H2AC10P, LOC100422300, TAF5,
ENSG00000259522, TAP2, LOC105372990, COPS5P2, AC084082.1, ENSG00000230992, TMEM209, CFAP157, POLR2I, AC104129.1, RPS19BP1, ABHD2, ANKRD26, DAZAP2, AP2A2, BORCS8, DMAC2, MARCHF8, RANBP1, LINC02002, AC078802.1, ENSG00000226212, PGLS-DT, C3orf52, AKAP7,
ARID1A, FANCL, YPEL5, PRDM15, KLHDC9, EIF4E3, ZNF713, CHST11, SMS, VPS53, MTND3P21, SUB1, ARHGEF39, COQ2, CRIP3, PCNX2, ARHGEF17-AS1, IL23A, AGTRAP, MIR129-2, TAF15, TMEM192, ENSG00000275733, HAUS3, ZNF322,
CYP2U1, TAT-AS1, RPL3L, PXK, TADA2A, UBE4B, AC005544.2, SULT2B1, TCF3, REV1, TIMM13, HPF1, AL021878.2, ERRFI1, MMP25, LIME1, RASSF3-AS1, RBM12B, STAG3L4, NAA11, AP000350.5, CCRL2, SIGLEC12, PDE5A, ARHGAP12,
ZNF10, ENSG00000260565, CPE, ADAM8, TAF1B, MBTD1, LINC02281, XPC, PRMT5, ENSG00000228340, PRDX1, PIH1D1, ZNF230-DT, NXPH3, MARS2, MGAT1, ARPIN-AP3S2, VRTN, FOXD1, RNU2-63P, TPSP2, ANG, TSPAN33, CYP39A1, HMMR,
CSF3R, MAN1C1, BAP1, AC074138.1, ESPL1, ENSG00000277013, PBX4, ELAPOR2, PKP4-AS1, CDSN, EFCAB12, RGMB, LINC01523, ALG14, KRT18P16, MYCBP2-AS1, AC005746.3, LINC01124, ZNF300, CHRNA7, HSPA8, AC078909.1, LNCOC1, WDFY3-AS2, PARD6B,
ENSG00000279764, USF2, LAMP3, PSMG1, ZSCAN20, PDHX, DUS1L, NLRC3, ARHGAP35, TFDP1, CAMTA1, CLTC, AK3, ZNF826P, ENSG00000261439, AC097358.2, LINC01864, ENSG00000270673, MTMR3, TSLIG2, AL121672.1, RASGEF1B, KICS2, LINC01143, SLC10A4,
AC135048.3, SLC12A5-AS1, HDIP1, CDC20-DT, ZNF382, CHTF18, RPP25, TM4SF18-AS1, LRRC78P, PLEKHM1P1, RPL38, AL161729.1, TXNL1, SMIM5, RPL29, SLC37A4, TNNC2, MRPL11, LIX1L-AS1, PODXL, CDK11A, GHDC, SNU13, ZNF225-AS1, ENSG00000100101,
PTENP1-AS, TBCK, AL353622.2, BTNL12P, RNA5S6, PPP1R12A, SPESP1, ZNF852, AKT1S1, ADAMTS6, CENPT, HPGD, ENSG00000280571, SLC25A51, ENSG00000237786, HIGD2A, AL031772.1, CEP112, AP1AR, ENSG00000124224, RTRAF, ZFP28, ZFYVE27, SEZ6, MRPL10,
SNTA1, NME3, ENSG00000258529, TVP23C, SULF2, CRYL1, AC002480.4, ATAD3B, ZNF236-DT, RBM8A, AC019131.1, SLC38A6, CRIP1, ENSG00000178882, LOC101927572, ADCK5, MIR3936HG, ENSG00000280607, GFRA3, CD300LG, TTYH3, ENSG00000279063, CNOT7, SERPINB9, ENSG00000276427,
H4C12, DCTN4, ENSG00000238164, MYH9-DT, RUBCN, PEX26, ENSG00000271200, AC005162.2, NPPA, PDXK, AC137834.2, CACNB1, EXPH5, TOR3A, ENSG00000229407, RCC1L, ARHGAP19-SLIT1, SNCA, COMMD3, ARHGEF28, ENSG00000198454, MYH14, SLC7A6, NSUN7, MYO3B-AS1,
MIR6799, LINC01169, LINC02226, TMEM254, TRMT112, IQCH-AS1, ZBTB3, NAIF1, HEYL, AHDC1, SLC35F2, TP53INP2, AC008764.6, HHAT, BLTP3B, ACADSB, WDR73, LRP8, LINC02352, MTND3P25, ENSG00000227685, UBA1, ENSG00000224888, NFE2L3, ENSG00000272933,
SH3GL3, GPER1, CA8, SLC7A10, MYO15A, IKBKG, ZNF28, SETD1B, GPR157, EPHA1, ZCCHC17, GLTP, ENSG00000205424, KRT16, RDH10, DLGAP4-AS1, TIMM10, RHOG, KDM7A, DEXI, ABCA17P, SNX3, IFT74, RABEP1, SP1,
RNPC3, SRSF9, GPI, MISP, TMEM253, AC016722.3, DCK, AC068580.1, CDC50A, CLCN4, GATM, LOC101927793, POLI, FUS, TNRC6A, GPR89P, MOGS, MED28, SLIRP, SUSD1, PPFIA3, ENSG00000267552, WASHC2C, TTC12-DT, ZFP69,
ZNF165, KLHDC8B, PPM1K-DT, CCDC194, RPGRIP1L, TEX54, TRIM23, VPS36, FNDC3B, TMEM67, GDF6, CHKA, ENSG00000280318, ZNF682, MDH1B, MSH5, LRRC14, TNPO2, AC024575.1, HIPK2, ENSG00000261220, COLEC11, EPS8L2, ENSG00000256044, ENSG00000269054,
NOL11, ENSG00000264668, ENSG00000268995, MIR4734, ZBTB10, SRCAP-AS1, TNNT3, ZNF34, SMARCA1, RNF214, LINC02863, NCKAP5L, TM4SF19, SPCS3-AS1, WBP2NL, FBXO34-AS1, MIR4489, IGSF1, EMP3, TUBG2, NOC3L, ENSG00000219294, RNPS1, CAPN8, KDELR2,
SHANK2, MSX2, MED12, RPRM, PANK2, POLR2M, ZNF605, H2AC13, RPS2P29, ENSG00000235051, ENSG00000234494, ENSG00000213650, SSX1, ENSG00000237854, MDS2, FRMD4A, IRX2, KATNIP, MIXL1, RPS6KB2, ELL, ENSG00000253552, ENSG00000119812, PEBP1, PEX2,
NAALADL2, GRHL3, RASAL3, TGDS, LOC102724135, DNAH3, RPL22P20, ENSG00000269107, RNF38, JPH3, AL139286.2, COX7A2, ENSG00000248861, ENSG00000267265, LINC01639, ENSG00000256591, ECD, MRPS2, ABCA15P, TTC1, TLCD4, UTP20, AL354919.2, ENSG00000279161, NKX3-2,
NDUFA10, SNRNP40, PGAM1, KCNS1, CDH2, ENSG00000260729, ZNF511, CLCN1, LINC01607, AKIRIN1, AC003102.1, TBC1D24, CHCHD5, AC020922.4, NPM1, NSG2, LSP1, IMMP1L, EN2-DT, ENC1, ENSG00000256377, ZBTB44, AC069213.1, DEPDC1, HCRTR1,
ENSG00000269476, TRMT10B, SND1, PURPL, DPYSL2, ADSL, MKRN2, SRRM2-AS1, CAPZB, MRPL46, FAM78A, JARID2, RMND5A, IBA57-DT, TSPAN13, ENSG00000154874, ENSG00000258569, POLE3, EPHA7, RBM19, PRECSIT, PCNX4-DT, AC022146.2, ENSG00000279539, TSNAXIP1,
PLA2G4E-AS1, EVL, NKIRAS2, UQCRC2, TAF5LP1, RAB24, PDE4B, GALNTL5, ENSG00000256159, CT66, BCR, MAPKAP1, NR3C2, VPS35L, RNF227, FAM161A, FAM91A1, CANT1, SESN1, ENSG00000267299, DAXX, SLC25A33, TMEM214, LAMB2, SMU1,
ANKRD24, ITGB2, ADGRL2, SNRK, RAD51B, CEP120, PPAN-P2RY11, ENSG00000266904, ENSG00000272662, GAR1, PEAK1, RHOV, KCTD20, NEURL1, ICMT, ARHGEF40, SRGAP3, CYB561A3, BBLN, COX6B1, ENSG00000263020, LY6G6F, RBM22, ZNF585A, LAMTOR5,
ST6GALNAC1, ENSG00000205361, URGCP-MRPS24, NOP10, WASL-DT, RAB1A, CCDC107, FABP5, TCEAL4, ZNF558, APTR, DCTN1, TRBV6-3, DNAI1, TIRAP, ENSG00000232553, SEC61G, RNF13, C11orf52, PTPRN, ENSG00000237451, AC132872.2, MIR6735, ENSG00000230866, COL4A4,
NFIL3, ENSG00000224232, AF111167.1, COQ10A, DNAAF3, AIFM3, ZNF367, LINC02028, ARHGAP20, AC022154.1, ENSG00000142539, MIDEAS-AS1, PRKN, SLFN12, AC020558.1, SCTR-AS1, UBQLN1, ALX4, PPP3CB, STIM1, AC147067.2, ENSG00000223813, FKBPL, ZNF473, TRIM9,
E2F4, CDK4, ENSG00000140650, AC127537.1, ADAMTS4, LOC124908064, MAP3K1, LOC105373974, MGST1, ABHD17C, TMEM26, ENSG00000214189, DNAJC4, SNAPIN, MON1B, MKS1, SIRT7, IL38, SYTL1, DHRS1, AC005523.1, APLP2, RNU6-169P, PIM2, LOC124900339,
ARFGEF2, AC004522.3, TXNL4A, KDM1B, HACE1, LINC01816, TMEM184A, TNKS, P3H1, PHLDB2, DDIT3, HIPK1-AS1, PLSCR3, ENSG00000230832, PPP6C, RXRB, RHPN2, CPLX1, ZNF600, GSTZ1, ENSG00000259692, ZMAT2, ENSG00000260018, NUP85, AC012508.2,
RGS6, CBR3, CFAP251, EEA1, VPS13A, NHLRC3, PHF20L1, BDP1, LOC121627959, BNIP3P42, ENSG00000256028, HINT1, DENND1A, ADCK2, HSPB8, ZSCAN30, SREK1, ROBO4, AL049597.2, USF1, AC018809.2, HNRNPU, YBX1, ZFP41, IVD,
MAP4K5, SFXN1, PIGM, TRABD2B, COX10-DT, SSU72-AS1, FHL3, DNAJC3, NME2, TCF7, HPSE, UBR1, RAET1G, PICK1, ZNF500, C4orf46, CGAS, BLVRA, ABLIM1, ANKIB1, ENSG00000269110, MEX3A, LINC02908, DDX47, CERK,
ARHGEF2-AS1, MTA1-DT, ENSG00000260493, CD274, ENSG00000183308, ENSG00000249741, ENSG00000231699, AL138995.1, FUBP3, ATXN7L1, ITPA, PRDM2, SQLE-DT, PRRC2B, GCNT1, LOC124900275, NT5DC4, RPL31, DYNLT4, MPV17, MAMLD1, INPPL1, CDK15, DYM, DLX1,
CDK8, AMACR, TMEM164, ATP5F1A, FBXL19, ISL1, FGFR2, GATD1-DT, TSPAN7, PDK3, RPL4, LINC01404, HOXC11, APOBR, SRSF3, KRT14, KHDRBS1, ITGB1, PACS1, DRG1, GLTC1, ZNF14, ENSG00000227775, ENSG00000250853, UNK,
LINC02395, MYB, ADAM9, RETREG3, AC127024.2, INCA1, CCNJL, NELFB, NAF1, QTGAL, BRPF3, MIDN, ENSG00000269181, SAXO5, ALDH4A1, IFI6, UQCC6, CEP152, LRRIQ3, ZNF782, ZNF665, SEPTIN9, VPS13B-DT, CD81, ZNF155,
ENSG00000223774, DMWD, ENSG00000279243, PDCD2, LOC124904802, PFDN1, VPS16, FRMD3-AS1, MARCHF6, C2orf69, SMPD3, COG3, KRTDAP, RNF208, EPN3, FBLN5, GNAS-AS1, ENSG00000241641, CDC42BPB, NCOA3, WDR46, DNAJA3, LINC00240, MINPP1, PDGFC,
MACROH2A1, MTG2, MCCC2, ENSG00000196951, LOC124903667, FGF9, NUDT3, RDH13, DIS3L, NHP2, AK1, HRC, CREB1, AL162311.3, PAXIP1-DT, SLC11A2, TANC1, SSTR3, SEPTIN7P13, ABCG2, B9D1, LST1, MIF4GD-DT, TCEAL9, VCPKMT,
SIRT6, PNPO, RNF123, CDH24, GPATCH11, ENSG00000244300, MCFD2, CCDC6, DGKA, ENSG00000273571, LOC100419859, FAM86C1P, SPTBN4, GSDMD, ENSG00000280161, PLCG1-AS1, PARP14, GEMIN5, L3HYPDH, SLC45A4, CCDC9, PPP4R3B-DT, CBLB, COX6CP15, ENSG00000271040,
UPK2, LINC01456, PRR14L, AC124861.1, UTS2B, SGMS2, CPEB3, MIR5680, AC020910.5, TFE3, DHX37, GTF2A2, DLG1, DGUOK-AS1, RTN2, EMG1, SYT1, ICAM4, EIF3B, TMEM191C, ENSG00000228283, AP001198.2, FO704657.1, TMEM8B, BCL7A,
AC092118.2, ENSG00000230299, GARS1, EPC1-AS1, TMEM179B, AVL9, PRR16, DLEU2, RBSN, TCAIM, RGS2, RAP1GAP, SHC2, FBXO24, SYNCRIP, DGCR6L, ENSG00000246263, LOC101927259, ENSG00000262001, LRRC42, HCG9, LRR1, ENSG00000250600, HMOX1, HMGCLL1,
ENSG00000145075, STK10, ZC2HC1C, VPS26A, ZKSCAN4, PAX6, ZNF549, FAM131B-AS2, ENSG00000204365, ENSG00000184012, GARNL3, SNX17, GPR173, SHOC1, ZSWIM6, ENSG00000261804, MIR3659HG, BAZ1B, BTD, AC012307.1, ENSG00000271109, ANO8, RNU6-675P, TPD52L2, Z97653.1,
SLC30A7, HAGH, AP4M1, ENSG00000236867, UBE2E3, RPS2, AC087239.1, RHOBTB2-AS1, NSA2, MIR3689F, HSPA14, DAAM1, GTF3C5, LAGE3, RPS6KA1, TPI1, FILIP1L, ENSG00000245059, MBTPS2, LOC124903031, LINC01914, ENSG00000254670, ENSG00000249599, NAP1L1, FAM221A,
IGSF3, RANGAP1, TRIM16, SLC30A10, STXBP5, BTBD9, IFI35, AC008735.2, KATNB1, ATP6V0A2, ENSG00000228791, TMEM52, CALCOCO1, C9orf163, NDRG2, ENSG00000254105, SHF, HYMAI, MAPK8, DNAJB9, TMEM128, SMTN, WLS, TMEM18-DT, LNX2,
H3C10, TRBJ1-6, TAX1BP1-AS1, ANXA4, AC019118.2, COA7, LOC124904795, ZNF670, LIN37, TSPO, GALNT3, TCEAL1, STK32B, DNTTIP1, CCDC78, RYR1, AC005606.2, TMEM186, ENSG00000276210, CMC2, ENSG00000233381, C2orf68, ENSG00000248996, AC100835.1, P3H2-AS1,
ATAT1, SLC7A5P1, DNPH1, ENSG00000282996, NT5M, TGFB3, ENSG00000261420, LARGE2, CLDN3, BHLHE40, IRAK4, C1orf122, STK4, KYAT3, ENSG00000258957, ATF5, ALOX12, HNRNPF, LPP, PRKCB, ZNF529-AS1, ENSG00000257342, RNF122, NRP1, AC010266.1,
H2BC4, CEP128, RRP12, FBH1, FMR1NB, MTERF4, LSM12, CR1L, ENSG00000267001, ENSG00000261522, LOC101929657, KIF3C, FOXJ1, SPAG1, CEP290, KPNA2, AL137798.1, ALG1L10P, RRP15, TBC1D13, PIMREG, SHANK1, CDK19, CMAS, DNAJC11,
CZIB-DT, IFT70B, MRPL36, RNASET2, DCXR, MEAF6, PPT1, C5AR2, NUP205, PCOLCE, STPG1, DENND11, NIPSNAP3A, SNORA3A, ING2, TMEM11, AC245140.2, NOP58, SAT1, PDCD6IP, IKZF4, RNASEK, ENSG00000217801, GFER, ENSG00000225398,
ENSG00000232963, DBNDD1, RNF41, DOHH, DCAF16, TTC28, ENSG00000249738, KBTBD2, ALKBH5, SLC49A4, XIST, BATF2, OOEP, CAMK2N2, PRP4K, FAM86C2P, SNORD1C, NDUFB11, UBAP2L, CIAO2B, CHMP3, GSTM2, ENSG00000280255, IL21R, ABTB2,
SEPTIN1, SART3, ENSG00000228327, ENSG00000271977, BTAF1, PAQR5, RUFY1-AS1, ENSG00000279962, AL807752.3, ATP2A2, HK2-DT, ZNF768, SIM2, EIF5, OTOF, GPN3, ATG5, H4C16, ENSG00000238287, TAF6, MAP7-AS1, ANOS1, MSH6, PCCB, FOXL1,
QARS1, TSR1, UGGT1, ZNF653, GHRL, H4C1, EIF3F, ASB13, PRR23E, ENSG00000259556, MRPS14, NDRG1, AADACL3, ZDHHC13, MSTO1, ZNF860, ENSG00000265888, BBOX1-AS1, EGLN3, AL157938.2, ATE1, LOC646548, HES4, YIPF3, C22orf46P,
BCRP2, NPHP3-AS1, TLK2, TKTL1, RPS2P32, ZNF470, TIPE1, MIR5093, POLR3G, TFG, FN1, SLC46A3, ENSG00000220660, TSPAN14, PCSK4, AC021016.3, STX11, SUSD3, PDE6D, ZNF573, RNF223, SELENOK, RSL1D1, SUCLA2-AS1, CPEB1-AS1,
LINC01117, WDR31, SLC25A6, AC115618.1, AC110288.1, PPM1E, TENT4B, LLPH, KREMEN1, SPC25, SNHG10, CYTH2, ENSG00000233529, GTF2I, ENSG00000257718, ZNF513, ENSG00000235586, MBOAT1, ENSG00000176933, PGM3, PRR25, VRK2, MIR762, RCBTB1, ANKRD33BP1,
PTBP2, CLK2, AL021578.1, AC005746.2, WDR26, H1-5, LOC124902752, ZBTB9, TMEM200B, AC006538.1, ANTKMT, LINC01535, BARD1, TMEM208, ATXN3, PTGER3, ENSG00000264066, MYNN, ENSG00000280363, BARHL1, ACSS2, MFGE8, SLC9A6, AC105275.2, SF1,
ITSN1, MFHAS1, PRXL2C, CD46P1, GAPDH, HBE1, FAM222A, FUZ, LPP-AS2, WDFY2, IFNGR2, RPP30, CCDC126, ENSG00000217408, SLC33A2, SPATA4, RFFL, MRTO4, WDR12, PIGBOS1, MIA3, GATB, TBCCD1, GATA4, BTG1,
AC104984.1, PAEP, NSUN6, AC008764.3, WHRN, SLC27A3, IP6K1, ALG1L2, SAE1, RPRD1A, GYG2, LRRC8C-DT, DKFZP434A062, LOC154449, CDK17, AL359258.2, RAB4A, MEF2D, CALD1, NAE1, AC092279.1, ZNF75A, TMEM38A, UNC93B8, TOP3A,
TRAPPC4, THNSL1, SSR2, ENSG00000280387, ATP2B4, KIFC2, RNPEP, ADAMTS14, SACK1G, ENSG00000248337, CCDC28A, WDR62, LINC01234, SYTL4, LTN1, LRRC43, ENSG00000255104, ATP6V1F, ENSG00000228201, DVL2, ENSG00000141858, LRP1, NUCLEOLIN, CCNQ, UBE2I,
STK36, WFDC3, ENSG00000273015, MIR4783, SKP1, CA12, RBBP4, ENSG00000255663, PRKAB1, ZNF175, PPIL1, AC022405.1, ENSG00000283577, STAG3L5P, PHACTR2, TRAFD1, NDUFAF3, CSRP2, FAM234A, SLC25A24, SORT1, IL13RA1, CNOT3, PATJ, YBX3,
HMGB3P22, ENSG00000243993, STK11IP, ACAD11, LOC105370061, ENSG00000254027, ENSG00000253111, ZBTB7B, NFKBIA, AJ003147.1, ENSG00000223508, FBXO44, AL162741.1, VARS2, AC098828.2, COX20, ACTN1, ENSG00000225510, XIAP, ADAMTS3, ENSG00000232412, EFHD2, IPO5, TMEM39B, OXA1L,
ZNF572, FAM156A, GBX2-AS1, KCNN4, NUDT14, ABI2, BX284656.2, PGLS, ZFTRAF1, ARL1, DNAJC3-DT, RNU6-925P, GABARAPL2, PRR5L, PLXNA1, NIP7, PRKCA, PIN1, CFAP36, HHIP-AS1, ENSG00000258689, TUBB4B, PEX11B, RTN4IP1, AL512625.2,
MTX1, IFITM3, HNRNPA3, LDOC1, USP37, ENSG00000273249, ENSG00000280530, SNHG29, MIR301B, INTS5, TBC1D19, ENSG00000225138, FADS3, PCSK6, ZBTB25, AC009107.1, HID1, FXYD5, KLHL30, AC106028.2, DEPDC7, C5orf34, CETN3, TTC6, FHIP2A,
DLK1, GALNT1, GNS, ENSG00000256906, WASHC4, ENSG00000228917, TBP, NOP35P1, SMG5, AP001063.1, ENSG00000250770, NTMT1, ADRB1, ST3GAL2, CHCHD2, MIR3199-2, RANBP3-DT, SSBP3, CDC14B, CEP78, GLO1, RIMS3, ROBO2, PPP1R14C, AC090630.1,
CXCL6, ZC3H3, ERCC4, ZNF839, LEKR1, EIF4E2, LIN7A, APP-DT, TARS3, SLC38A4, PHF1, PSMA6P3, ZNF727, ZNF143-AS1, KIF16B, ZBTB4, CTSF, STAC, KLF10, TWF2, ENSG00000238755, SLC25A15, USPL1, ENSG00000237978, DSTN,
C10orf95, HPDL, FASTKD3, FADS1, AL390294.1, C6orf120, MISO1, FADD, CDC45, CASC9, UBA6, QRICH1, SCNN1D, ITPKA, TMEM167B, LEPROTL1, AR, MTSS1, ZC3H14, NUP160, ENSG00000225981, C10orf143, CDT1, HLX, ACER2,
ELOVL1, GALNT8, LGALS12, ENSG00000213297, CCDC171, LOC124900192, ENSG00000234629, ENSG00000145391, PLPP1, PILRA, TTC9C, DCAF11, SLC3A2, AL359878.1, CLINT1, LACC1, MCF2L2, COLGALT2, KDM5A, NUCB1, BRI3, TBC1D23, WDR93, DLX2-DT, MIR3659,
RPS7, LINC00710, PIGF, ENSG00000230091, RAP2B, RAB2B, ENSG00000256904, C2, Z98752.4, HMGB1, ENSG00000214265, DMXL1, GOSR2, MIR6795, PAM, PMEL, WWP2, FAM114A1, RNF213, KDM2A, KSR2, BLOC1S1, FAM107B, FSD1, ERV3-1,
AC121338.2, ADGRG1, CCDC150P1, SPAG4, CHST6, GPC1, LINC01487, S100A4, EIF1AD, STAR, ZBTB26, HLA-F, BSN, IGSF9B, CYTL1, COPS5, DEPDC4, PPIAP81, SVBP, FBXO34, HSPA4, H2AC12, MRPL21, C1orf159, GOLGA8B,
AC135782.2, SNRPF, ENSG00000217783, LINC00467, ZNF655, ENSG00000253799, SSU72, TIMM23, TTC41P, SMC6, CBX3, ENSG00000267778, F2, UGT3A2, PALB2, ENSG00000235420, ENSG00000274922, BUB3, ZBTB37, CLIC1, CBLL1, TOMM40L, UBE2J2, ENSG00000231584, RNU2-37P,
SINHCAF, RAB20, ENSG00000215237, MIRLET7IHG, AC084125.1, MRPL15, OSTF1, NQO2, ENSG00000236773, ADAM22, CLDND1-AS1, ENSG00000278905, MTUS1, ENSG00000258741, AC008406.3, HYI, NHLRC2, SLX9, FBXO11, HSD11B1-AS1, AK6, TMEM9, SHOC2, AL390778.2, METTL4,
TICAM2, FXR2, CMAHP, ZBBX, ENSG00000258457, TIA1, FAM111A-DT, ARHGEF7, NIPSNAP2, AC007493.2, CERKL, SH3BGRL, SUGP1, RN7SL750P, ENSG00000253954, MMACHC, FAM86JP, EXOC3L1, CRB3, ENSG00000227038, UBA6-DT, P4HA3, SEPTIN2, ARID5A, IQSEC3,
AL137027.1, FRMD4B, ENSG00000279901, HPS6, CCDC102A, ENSG00000250654, AC027644.3, METTL21A, MXD1, C17orf67, STK38, VPS50, SPMIP4, AC096920.1, COQ8A, ZC3H18, PATL1, ENSG00000197099, ENSG00000261514, RNVU1-28, KRT10-AS1, CCN2, PSMG4, AIMP2, METTL22,
POPDC1, ENSG00000149443, TSSK3, ALDH18A1, MYG1, NSMCE1, NUP35, BTN2A1, POMZP3, CDIPT, MESP2, ENSG00000255568, ENSG00000257360, SPAST, ERF, ZNF462, PTTG1IP, KPNA6, VEPH1, RAPGEF5, KIFC3, AAAS, TRGV10, NMRK1, LOC100422399,
ALDH3B2, ACAA1, GAS6, AC245036.5, ENSG00000225727, ENSG00000248503, ZNF780B, LRGUK, STK33, ME1, LINC00629, PIGU, DBN1, SYNPO, LCMT2, LINC00606, HNRNPR, AC021242.3, GLIDR, AL161772.1, AC245060.2, RNU6-604P, ZNF778-DT, AC018926.2, ENSG00000279858,
FOXN4, CAT, PINLYP, ATP5MC3, ENSG00000241439, CIAO1, SDHB, C1orf116, ABHD8, CLUHP3, DCUN1D3, RHBG, MDN1, NKAIN4, SNHG17, ENSG00000226767, KCNN1, ESPN, DNM2, ZNF652, GPSM2, SIRT1, CLTB, FCSK, CREBBP,
USE1, PTRH1, FAM171B, GFOD1, BORCS7, CFAP90, YPEL3-DT, MINDY4B, MRPS10, TUBGCP5, TMEM256, PITPNA, DNAJB5, ENSG00000267383, FAM86B3P, SYPL1, BANF1, SEMA4F, CHCHD6, BAD, ZNF133, CLOCK, ENSG00000215311, AARS2, NRXN1,
LOC105374655, MIR205HG, ENSG00000257852, ENSG00000248118, AP006287.2, N4BP2, ITSN2, AFMID, ZNF622, MAP3K2-DT, MIR1915, GSTM3, MED10, ZNF385A, AC005256.1, HGSNAT, PIP4K2C, GRIP2, DYNLT3, METTL25, RACGAP1, HSPA13, FAM186B, AC015712.1, NFKB1,
NHERF1, BRCA2, PITPNM1, BAG6, AL121820.2, C6orf141, TMEM125, OTUD6B-AS1, ADGRG5, PSEN2, WNK1, CSNK2A2, NAV1, LINC01671, HMBS, ADAMTS7, ATP2B1-AS1, CDR2L, GRK2, ENSG00000196096, ENSG00000151067, ENSG00000271086, HTATIP2, EVA1B, ERICH1,
KIAA1586, LINC01433, PLK2, SLC41A2, EPCIP, HDDC2, RCL1, GTSF1, STON1, CHAC2, PUS1, CASP3, PPP1R7, AL139035.1, LOC105371735, GALNT14, NME6, LOC101928682, PRKCZ-AS1, TPM3, ENSG00000253394, AC114956.1, ENSG00000254979, MRFAP1L2, ZSCAN21,
AP000640.1, C16orf89, PRPF4, GTPBP2, NHLRC1, DKC1, AC006449.6, MFSD6, CYBRD1, RNU6-384P, FPGT-TNNI3K, AC103591.3, RSL24D1, ENSG00000279294, TROAP, ENSG00000227766, AL035427.1, EMILIN2, TNKS2, HHATL-AS1, UBAC2-AS1, ATG4D, RN7SL549P, FLCN, ANKRD37,
ENSG00000279937, RNF152, XPOT, LGMN, AC128687.2, ITGB1-DT, SSBP4, AFF4, TBCC, ARPC2, ENSG00000255200, PPA2, SESTD1, COIL, ENSG00000258017, CADM3, BPHL, SRXN1, ENSG00000279086, DOT1L, RRM1, TYW3, ERLIN1, CEBPA-DT, ENSG00000280233,
CYP24A1, PMPCA, NDUFA2, LACTB2, C1orf53, RABL6, SRCAP, LMBRD2, AC004156.1, DTX4, AP5S1, SLC2A9, MRC2, KIF5A, ANKRD33, DCAF15, ENSG00000226419, RNU6-502P, ENSG00000273674, POLR3E, ENSG00000264300, TRIM11, IGF2BP2, ENSG00000229836, NRXN2,
TSHZ1, FBXO33, CDC42EP2, NCK1-DT, RPN2, CORO2A, ZNF853, LINC00654, CNNM3, DMAP1, CCDC138, CNKSR1, NPC1, AADAT, LOC124906892, PTP4A2, PIGO-AS1, RSAD1, TP53I13, AL627171.1, MYADM, KISS1R, SPMIP8, POMGNT1, HCN3,
DNTTIP2, PHRF1, NRM, MTA1, TYW1, ENSG00000213228, MCRIP1, RHBDD1, SAT2, ENSG00000275515, ENSG00000256982, NRIP3-DT, FIRRE, ENSG00000227747, CENPF, CT45A1, WBP4, TF, MIB2, CNTFR-AS1, PSMA6, ENSG00000254692, AL049780.2, MPP2, CRIM1,
INTS9, MEIS3, ENSG00000267110, AMZ2, KAZN, ZNF316, RAB27A, HCAR1, SNAPC2, PPP5D1P, RMI1, SLC5A2, REST, ENSG00000282278, MBD1, ENSG00000272172, DOP1B, TREX1, ENSG00000269037, RBMS1, ENSG00000228350, AC024651.2, PIDD1, FGFRL1, NUDT13,
LNP1, BUD13, TEX14, UFD1, SCYL2, PGPEP1, SP3, CCNL2, AC116651.1, LOC124904411, MEX3B, ENSG00000273628, ZNF710, TESC, CEP70, TMEM181, GPALPP1, MED6, ZMYM2, ENGASE, DHCR7, ZNF763, FARS2, ALG13, NSD3,
CBX8, CAPG, ENSG00000262304, ENSG00000231294, EIF3I, AL139288.1, TOMM5, LINC01273, U2AF1L4, PDZRN4, TAOK3, ENSG00000257327, POM121, LOC100420845, ZBED8, MIR200B, TEX46, HEPH, RN7SL267P, ZRSR2, MRPL12, AL450344.2, CDC73, RNF11, MRPS18B,
SLC27A5, PCOLCE-AS1, AL135905.1, GALNT11, ENSG00000249249, MEF2C-AS1, TGFB2, CMTM6, ERCC2, COG1, SH2D7, SYVN1, GBGT1, NXN, SLC39A10, MAGEA8, AC080013.5, ENSG00000105889, S100A10, ENSG00000279491, ENSG00000231160, AMIGO3, SYNGR1, TMEM161A, ATP6V0D1,
NOL4, CS, ENSG00000259349, GPS1, AL513320.1, TSNAX-DT, KCNC3, ODAD4, BCAT1, NUMBL, DUSP9, ZNF501, IFRD1, FAM151B-DT, DROSHA, PCBP3, ZNF460, TTC19, ENSG00000265028, ENSG00000258881, MACC1, NR0B2, CORO7-PAM16, BCOR, NEK4,
CFAP57, RGP1, PPP2R5E, MAP3K9-DT, NRGN, LINC02506, ZNF333, RHBDF1, DLGAP2, ELOF1, LINC02212, COG5, EXT2, ZDHHC14, TNFRSF11A, AGBL2, ENSG00000272822, GTF2IRD1P1, EOLA2-DT, DHTKD1, WIPF1, ACSS1, TNFSF9, AASS, RBM26-AS1,
SMARCA5, CPTP, ENSG00000220583, MUC6, CHP2, SP9, LTBR, PAK1, SMARCE1, KCNQ1OT1, RARG, PDCD2L, CDK2AP1, NADK2, CCDC137, SPOP, CAPN14, LOC101926907, BAIAP2L1, TRMT2A, SMARCAD1, TJP1, LINC01366, ENSG00000205794, ENSG00000268744,
PRPF6, OSBPL6, LINC03002, CUL7, RN7SL73P, ENSG00000276609, CCSER1, BRPF1, CNR1, EIF4E1B, GMDS-DT, VPS4B, ENSG00000242771, LINC01748, CDH3-AS1, ZCCHC10, AL353771.1, EXOSC7, ACTR3C, PLCD3, PIGH, MAPK4, SLC35A4, NIT1, NIPA2,
ENSG00000274874, SRP54, ELOC, RAI1, ENSG00000139323, ODF2, PAPOLG, KCTD11, ENSG00000239332, TMED5, RFXAP, PRAF2, ENSG00000251108, TM9SF1, HSD52, ZNF285, PTPN2, RAB43, SEC22C, CT55, ACTL6A, SNX18, SORD, RIGI, AFAP1,
HADH, GKAP1, PPM1N, MAGEA1, ENSG00000279993, KRT38, SMARCD3, ARMCX1, ZNF43, CHMP1B2P, SBF1, VAMP2, CFL1P1, ENSG00000255872, ZNF765, C9orf85, MIR6766, ENSG00000064489, TOGARAM1, AMN1-AS1, RPL34, FAHD1, ENSG00000177822, PDLIM2, AC010503.1,
JKAMP, NRN1, GNPDA2, AC004771.3, AL449423.1, PDK4, SLC15A4, SDC3, MIR99B, FOXP1, IFT38, MATN2, ETFDH, ENSG00000260927, ZNF548, OBSL1, TMEM187, RNFT2, LRP12, ENSG00000261606, TBL1X, SNCAIP, SELENBP1, TXNL4B, PSMA5,
ITGB5, MAPKAPK3, STAG1-DT, CHKB-CPT1B, RMP24, MIR3178, GVQW3, RPL7AP29, SLC40A1, TAF4, LINC00877, ANKRD35, KRABD5, ADAM17, CHMP2A, H1-9P, ODR4, NMT2, LBHD1, BATF, MAPK7, POU2F3, AC016876.3, ZNF426-DT, AC015795.1,
BRD10, NECTIN2, ENSG00000283142, LOC101928053, SMOX, ENSG00000171570, ENSG00000273299, DENND1B, C3orf86P, PCMTD1, PYCR3, RPL36, STN1, TMX4, CENPA, AC005993.1, TSNARE1, SNED1, NBR2, SARS1, AC009570.1, SEL1L, PSMB8, RSPH1-DT, VPS13D,
RNU7-1, PHF19, TNIK, CUEDC2, TNFRSF10C, CMTR1, AL031118.1, APBB1, ENSG00000237879, CACNA1E, WBP1, ZNF17, TOM1L1, ENSG00000179082, SDCBP2, AL157392.3, ENSG00000234685, ENSG00000249650, BCL11A, LCDR, ACTG1, DOK3, MIR31HG, YTHDF1, RSRP1,
EZH2, WDR86-AS1, ENSG00000217825, SCG3, NLRC5, FOXD3, DOCK7, ENSG00000271537, STX4, CU104787.1, ENSG00000213236, YOD1, CYP17A1, ACTR8, GRIPAP1, AC068831.6, PITX2, PHKA2, CATSPERZ, ZNRF3, USP15, OVCA2, SNORA24, SNUPN, BMP7,
SUPT7L, ZNF114, ESYT2, RNU6-1311P, RNU4ATAC, INF2, SNORD55, GPRIN1, AC145285.6, HTT, VMA22, NEAT1, POLN, RNVU1-21, STRN4, BTBD10, KDM8, RTCA, RNVU1-3, RUFY4, HSD11B1L, LINC03048, TAF1, TEX264, ZNF25,
ZBTB38, RAE1, SLC39A4, AC009309.1, KLHL26, ENSG00000267321, TGFBR3, ECE1, TTL, HPSE2, SCIN, RHPN1, PITX3, PTBP1, ENSG00000216775, CROT, SPRING1, SENP5, NHERF2, RNU6-834P, ENSG00000213560, ENSG00000217643, SPACA6, RPL23AP79, TSEN34,
DOK2, ENSG00000249898, DNM1L, MTREX, ENSG00000267827, PFN2, ENSG00000213904, RNA5SP237, ZNG1B, LDLRAD4-AS1, ZFAND6, LSM1, FJX1, HOXA-AS3, ELMOD2, ENSG00000267322, DPP8, CLGN, TUBGCP3, ALDH3B1, ZDHHC1, APLNR, MYF5, VAMP3, SMKR1,
ZP3, SAT1-DT, RPL17P41, ZNF280C, LOC127814295, CLYBL, LRRC37A3, ENSG00000260769, PRKAR2A, ZSCAN5A, PIK3CA, ICAM1, DUOX1, WT1, LINC02611, SPACA5, VPS8, PAFAH1B2, DOC2A, NFKBIL1, CTSC, MTHFD1, LARS2, MTM1, CDK9,
KISS1, TOX2, AKNA, ZNF878, FZR1, TRIM36, TMEM91, EPHA8, RBM15-AS1, DEMA1, AC245014.3, PPM1J, GTF2A1, ZCWPW2, AL359764.1, VINAC1P, PRLR, C19orf84, RNU6-406P, LINC01391, ARL5A, SWAP70, ZFPL1, EEPD1, NOM1,
DEGS2, AC009478.1, YWHAG, GAN, IDS, SLC25A37, ZSCAN29, MIR3116-1, CTR9, IQUB, ENSG00000274212, AL512598.1, TEX261, NNT, SRSF6, STK35, ZNF397, SEMA6A, SEMA6C, SMAD5, EAF2, DDX24, MRGBP, METTL26, IQGAP3,
CDHR2, ZNF483, CAPRIN1, MOB4, CEBPB, WTAP, LINC01257, AC009961.1, PPP1R15A, WASF1, BLOC1S5-TXNDC5, NSMAF, PLP2, FAM43A, MYOG, TET3, MARK2, MLLT6, NIFK, AP2S1, AKAP8L, C10orf67, HEMK1, ABHD13, AKT1

Factor: NELFE (negative elongation factor complex member E)
